positive regulation of steroid hormone biosynthetic process
Homo sapiens, Gene Ontology annotations

Any process that increases the frequency, rate or extent of the chemical reactions and pathways resulting in the formation of steroid hormones,compounds with a 1, 2, cyclopentanoperhydrophenanthrene nucleus that act as hormones.

Identifier: GO:0090031
Parent terms: is a positive regulation of steroid biosynthetic process; is a positive regulation of hormone biosynthetic process; is a regulation of steroid hormone biosynthetic process
Child terms with annotated genes: positive regulation of glucocorticoid biosynthetic process (4); positive regulation of aldosterone biosynthetic process (3)
Aspect: biological process
Evidence codes: IEA electronic annotation

Genes annotated directly (1):
- POR (cytochrome p450 oxidoreductase): involved in, IEA

Further genes annotated to more specific terms (6):
BMP6 DAB2 MC2R NR5A2 POMC WNT4
